TARANABANT
Homo sapiens, Probes & Drugs

Targets (5):
- CNR1 (cannabinoid receptor 1): inverse agonist, antagonist; biochemical pActivity 9.52; cellular pActivity 8.77; drug target
- CNR2 (cannabinoid receptor 2): agonist; biochemical pActivity 6.54; cellular pActivity 6.24
- CYP2C9 (cytochrome P450 family 2 subfamily C member 9): biochemical pActivity 9.03
- CYP2D6 (cytochrome P450 family 2 subfamily D member 6 (gene/pseudogene)): biochemical pActivity 9.23
- KCNH2 (potassium voltage-gated channel subfamily H member 2): biochemical pActivity 4.85
